histone H3K36me/H3K36me2 demethylase activity
Homo sapiens, Gene Ontology annotations

Catalysis of the removal of a methyl group from a di- or a monomethyl-lysine residue at position 36 of the histone H3 protein. This is a dioxygenase reaction that is dependent on Fe(II) and 2-oxoglutarate.

Identifier: GO:0140680
Synonyms: histone H3-di/monomethyl-lysine-36 demethylase activity
Parent terms: is a histone H3K36 demethylase activity
Aspect: molecular function
Evidence codes: EXP inferred from experiment; IEA electronic annotation; ISS sequence or structural similarity

Genes annotated directly (3):
- KDM2A (lysine demethylase 2A): enables, EXP PMID:16362057; IEA
- KDM2B (lysine demethylase 2B): enables, EXP PMID:16362057; EXP PMID:26237645; IEA
- RIOX1 (ribosomal oxygenase 1): enables, IEA; ISS
